Organism: Homo sapiens
Source: Harmonizome dataset CCLE Cell Line Gene Expression Profiles
Set type: cell line
Association: gene-cell line associations by differential expression of gene across cell lines
Measurement: gene expression by microarray

High expression (294):
RASSF8, C12orf43, RAB35, ERCC6L, AKR1E2, MPHOSPH9, CDC123, BCCIP, KRTAP4-9, PRPF18, YWHAH-AS1, PSMD9, SPRING1, MTG1, SNRNP35, CCDC152, LRRC39, DENR, EIF2B1, KRTAP4-8, DHX37, ZCCHC8, DIABLO, RBIS, RNF34,
CLIP1, HSPA14, RFC5, EEF1AKMT1, ANXA2P3, GTPBP4, FEZ2, GLRX3, LRRC7, PXN, VSTM1, VPS33A, DEFB121, SDCCAG8, KRT34, DDX55, LOC100506691, BNIP1, SH3BP5L, TRIAP1, TUBGCP2, ANAPC5, RPP30, RSRC2, SLC25A32,
KNTC1, MTRFR, GNGT2, C8orf33, MOK, VIRMA, PITRM1, TEX10, NR1I3, MCM10, RNFT2, CFAP251, TRIML2, KRT222, NUDT5, TCTN2, DDX46, TAF3, SRSF9, ORAI1, FGF5, PCAT4, TTK, WDR87, POP5,
KIR2DL3, CUL2, UBE2NL, OR6A2, ATP6V1C1, NLRP6, ECHS1, C1D, NUDCD1, MB21D2, ADAMTS6, ESM1, LDHB, MLXIP, ZNF853, LOC100129361, ELOC, TASOR2, ASB15, NUP37, LETM2, PUF60, DNAAF11, SUV39H2, UBR4,
SNX16, HSPA4, TXNDC9, MAPK1IP1L, RND2, AACS, KMT5A, SBNO1, PPP2R2D, ABRAXAS2, SAAL1, POLR3G, DDIT4L, WDR37, CCDC59, SMURF2, RBM22, KIN, MIX23, CFAP299, PRIM2, GCN1, NSMCE2, PLA2G4C, CCT4,
FAM204A, PSMA1, YARS2, COMMD5, GINS4, H3-4, ADARB1, UTP15, SUSD5, PTCH2, ASCL3, TSLIG3B, TPRKB, DPH5, PSMD12, TRAV12-1, PEAR1, TRA2A, SGTB, CAMKK2, ERGIC2, MLKL, TMEM67, TAF1B, FAM162B,
TAF2, SNAPC4, RPP38, PMCH, RBM12B-AS1, PDSS1, MTPAP, QRICH1, RBAK, FBH1, ZFP1, RARS1, CWF19L1, CIT, STAB2, NPM1, CWC27, CCDC43, OSCAR, NUP42, SPPL3, MRPL50, ZNF662, FER, CATSPER1,
POLR2K, SLC15A4, NDUFS4, PPP1R15A, MRPL45, ANXA2P1, GPR101, MTBP, SKA3, ANKRD31, TRAF2, LINC00161, MRPS28, DIMT1, C8orf76, NOL11, CSRNP1, CDK17, SAR1A, TRMO, LOC440117, TRDMT1, LINC00189, PSMD6, POLM,
ZNF707, TIE1, MINDY3, EIF3B, INTS8, ZNF483, SF3B6, POLR1F, DNMBP, MKI67, GABRA5, NME5, TENT5D, HAUS2, NCOR2, MRPL9, TAAR1, EDF1, NCAPG, CYP2C19, ERBIN, MRPL13, FMN1, DNM1L, ZNF311,
INVS, POC5, MMP1, RPP40, ANXA2P2, PPP4R2, ETF1, MED13L, PNO1, TMEM70, TTC27, LLPH, BAX, UAP1, TAMM41, MAS1L, IKZF5, PSMD11, TCF21, PSMA4, NEDD4, BDNF-AS, LOC100129476, TRIM61, TFAM,
RPRML, LARP4B, UBE2DNL, DENND5B, UNC119B, ABI3, LOC400794, SF3B5, LOC100505797, GGCT, FRG1, UTP23, METTL15, LOC100506606, IDI2-AS1, LOC100507065, SYT9, OR4N4, TRMT10C, PSMD2, G3BP1, SNRPC, CORO1C, SUPT4H1, CYP11B1,
SNORA74A, LINC01555, ASAP1-IT1, FUOM, CCDC91, PRDM5, NETO1, CFLAR-AS1, FAM227B, DCAF4L1, IPO7, AFG2B, NOP10, KRT23, PICSAR, WIPI2, TRIM59, PGAM5, IL13RA2

Low expression (183):
MKLN1, FASTK, NSUN5P1, ANKIB1, DNAJB9, UQCRC2, TMEM187, ZSCAN21, LAMTOR4, HAS2, PNPLA8, TMEM248, TUG1, LIMK1, CFAP65, BPGM, MKRN1, NKX2-3, KMT2E, ARF5, UBN2, YLPM1, PPP1R35, AP4M1, TBL2,
BCL7B, PRDX5, SND1, BET1, STYXL1, YWHAG, PMS2P1, HBP1, SZT2, GATAD1, PDIA4, ANKRD13C-DT, AKAP9, ESYT2, GRHL2, SYVN1, FZD9, WDR86, EP300, KMT2C, TYW1, TMEM60, NAMPT, KRIT1, CASD1,
B3GAT3, TTC3, ANKRD13D, KCNU1, COG5, GNB2, ARMC10, PLPP6, GRHPR, ZKSCAN1, RERG, LOC100506207, SLC25A40, DNAJC30, UBE2H, SH3GL1P2, GSTK1, ATP6AP1, CDC37L1, VPS50, MRFAP1L1, HILPDA, CCS, KRT14, KLHDC10,
ZNF837, ASAH1, MLN, NBR2, ASIP, ZNF767P, ZBTB5, RHBDD2, ZNF746, ANKRD55, TNPO3, LOC401176, TMEM209, AK3, CLDN6, CDK5, COPG2, BUD31, SLC6A18, TMEM204, FAM167B, FCGR3B, LOC100131564, TMEM134, MANBA,
IRGQ, ZNF135, INSIG1, MDH2, MICAL2, BAZ1B, LMBR1, FAM234A, GJD4, NAPEPLD, POR, LSS, COLEC11, MAJIN, MEPCE, FBXL9P, MGC27345, TMEM80, BUD23, HDHD2, ATP6V1F, METTL25B, LOC100507670, SNX19, VPS37A,
DNAJC4, CBLB, APOA1, HOOK2, FAM89B, SIRT3, TRAV13-2, CABS1, TRAPPC6A, BBS2, SCARNA17, SCP2D1, ZNF398, TYMSOS, IDH1-AS1, TRIM56, LOC100505942, USP25, KIAA0319L, RAB25, DUSP28, SORCS2, FETUB, DDT, STAG3L4,
VMA22, TP53TG1, UHRF2, JAKMIP1, EXD3, TEX36, REEP4, TXLNGY, FSCN2, TXNDC11, OFD1, TECPR1, TMEM219, NIT1, ZNF562, SLC25A51, POT1, CMA1, SMPD2, PPOX, COG6, PDXDC1, TAF6, H4C1, CCN6,
ATP5MF, ATP7A, CCDC198, DUS4L, LSMEM1, OCEL1, ZCCHC7, KCTD13

Set: LU99
A immortal human cell line cell that has the characteristics: Lung giant cell carcinoma cell line derived from human. TKG0495 (Deposited from Tohoku Univ.). (Cell Line Ontology, CLO_0050038)
